# PD089482

Organism: Homo sapiens
Source: Probes & Drugs

Targets (5):
- ADRA1A (adrenoceptor alpha 1A): biochemical pActivity 7.04
- ADRA1B (adrenoceptor alpha 1B): biochemical pActivity 7.04
- ADRA1D (adrenoceptor alpha 1D): biochemical pActivity 7.04
- DRD2 (dopamine receptor D2): biochemical pActivity 7.75
- SLC6A4 (solute carrier family 6 member 4): biochemical pActivity 7.66
